AGR2
Homo sapiens, miEAA, miRTarBase mature

microRNAs (2):
hsa-miR-197-3p, hsa-miR-335-5p
